# adenosine to inosine editing

Organism: Homo sapiens
Source: Harmonizome dataset GO Biological Process Annotations 2023
Set type: biological process
Association: gene-biological process associations from curated gene annotations
Measurement: association by literature curation

The conversion of an adenosine residue to inosine in an RNA molecule by deamination. (Gene Ontology, GO_0006382)

Genes (7):
ADAD1, ADAD2, ADAR, ADARB1, ADARB2, ADAT2, METTL3

Link: http://amigo.geneontology.org/amigo/term/GO_0006382
